Naive CD4+ T cell, Blood
Homo sapiens, CellMarker 2.0

Cell Ontology: CL:0000895
Papers: Naive CD4+ T cells and recent thymic emigrants in common variable immunodeficiency. Journal of investigational allergology & clinical immunology 2012 (PMID 22697005) | Expansion and activation of distinct central memory T lymphocyte subsets in complex regional pain syndrome. Journal of neuroinflammation 2019 (PMID 30885223) | Adaptive immune responses to SARS-CoV-2 infection in severe versus mild individuals. Signal transduction and targeted therapy 2020 (PMID 32796814) | An atlas of immune cell exhaustion in HIV-infected individuals revealed by single-cell transcriptomics. Emerging microbes & infections 2020 (PMID 32954948) | Single-cell transcriptome and TCR profiling reveal activated and expanded T cell populations in Parkinson's disease. Cell discovery 2021 (PMID 34282123) | Immunological Evaluation of Patients Affected with Jacobsen Syndrome Reveals Profound Not Age-Related Lymphocyte Alterations. Journal of clinical immunology 2021 (PMID 34802108) | Single-Cell Immunogenomic Approach Identified SARS-CoV-2 Protective Immune Signatures in Asymptomatic Direct Contacts of COVID-19 Cases. Frontiers in immunology 2021 (PMID 34899693) | T cell characteristics associated with toxicity to immune checkpoint blockade in patients with melanoma. Nature medicine 2022 (PMID 35027754)
Tissue: Blood
Condition: normal

Marker genes (12):
- CCR7 (C-C motif chemokine receptor 7): experiment (PMID 30885223, 32796814, 32954948, 34282123, 34802108, 34899693)
- CD27 (CD27 molecule): experiment (PMID 32796814, 35027754)
- CD28 (CD28 molecule): experiment (PMID 32796814)
- CD3: experiment (PMID 30885223, 35027754)
- CD3E (CD3 epsilon subunit of T-cell receptor complex): experiment (PMID 32796814)
- CD4 (CD4 molecule): experiment (PMID 22697005, 30885223, 32796814, 35027754)
- CD45RA: experiment (PMID 22697005, 30885223, 34802108, 35027754)
- IL7Rhi: experiment (PMID 32954948)
- LEF1 (lymphoid enhancer binding factor 1): experiment (PMID 32796814, 34282123, 34899693)
- S1PR1 (sphingosine-1-phosphate receptor 1): experiment (PMID 32796814)
- SELL (selectin L): reported as CD62L; experiment (PMID 22697005, 32796814, 34282123, 34899693, 35213211)
- TCF7 (transcription factor 7): experiment (PMID 32796814, 34282123, 34899693, 35213211)
